Factor: SP3 (Sp3 transcription factor)
Species: Homo sapiens
Database: ChIP-Atlas target genes
Method: ChIP-seq peaks within 1 kb of the transcription start site, averaged over public experiments; at most 1,000 genes are listed

Genes ranked by mean peak score (1000):
CALCOCO1, ASMTL, SIRT2, NFKBIB, RPS19, FBH1, ANKRD16, TCF3, EVI5L, ABHD2, DNAJC28, LRP6, LOC101927572, ALKBH6, MORC3, TMEM131, SPTBN4, BLVRB, PHF13, ST3GAL2, UBE2Q1, BRD3OS, CA5B, AHCYL2, CYLD,
FBXO27, NOLC1, ZFYVE1, YWHAB, HDGFL2, FBXL19, TSC1, GFI1B, PEF1, RAB43, NUP155, CNDP2, SCAF1, SP2, RBM42, ZSCAN32, ZNF174, SLC38A12, NAT9, PSMD8, SMIM10L2B, CPEB4, DYRK1B, MRPL55, DOP1B,
CPPED1, REEP6, PCSK4, PINX1, PIN1, SH2D3A, BIRC5, RAB5B, CYB5A, VPS4B, CFAP20, MYO9B, HAUS8, KCTD9, CDCA2, TBC1D30, GNS, TRAPPC9, RAB3A, TTC13, INPP5F, SNX17, EIF2B4, TXNL4A, RBFA,
VAPA, TRMT1L, SWT1, RELL1, C1orf159, GUK1, B4GALT3, CUL3, USP32, DENND4A, RAB5C, NTAN1, CDK8, USP36, IQCH, AAGAB, SPRY3, AFG3L2, DDX23, ETS2, TSNAXIP1, RANBP10, DNAJC21, AP2A1, INTS9,
HMBOX1, TIMM50, TK1, HNRNPL, BCL2L2-PABPN1, BCL2L2, AP3D1, OS9, RPP40, VPS37A, CNOT7, CALCOCO2, VPS26C, PANK2, ENO1, LSR, SLX1B, SLX1A, BOLA2B, BOLA2-SMG1P6, BOLA2, PWWP2A, HSPE1-MOB4, HSPE1, HSPD1,
FAM86B1, ZNF133, PKD1, ARHGEF18, RNF34, RALY, RAB4B, ITSN1, CRYZL1, CNNM2, ZFP28, RAB1A, ZNF56P, NEURL4, BSDC1, ZNF233, PRR14, SCAMP4, ADAT3, POR, PIM1, GOLGA7, TESK2, ZMPSTE24, NRL,
DCAF11, CLTC, SNRPA, ACTMAP, BRPF1, B3GALNT2, RPS16, KCTD5, TPCN1, DRC10, ZNF140, NIPSNAP1, GATAD2A, BPHL, HEBP1, FAM76A, SP1, R3HCC1L, YWHAQ, GSPT1, SH2D6, TMEM94, TCAF2, DRC8, UACA,
TOM1L2, MBD1, DRC3, CALR3, C19orf44, VCPIP1, C8orf44-SGK3, URB1, MSRB2, DCAF7, MRPL24, XPO6, MIEN1, RALGAPA2, CRTC2, ORC4, MBD5, QTGAL, AVPI1, SETD1A, RPS6KA2, WBP1L, TTC4, TMEM102, FUS,
APLP1, INPP5B, EXO1, FBRS, HEXIM2, ACLY, DDA1, NOP16, HIGD2A, SLC25A44, LIN37, HPSE, ERO1B, CCNI, RIMOC1, RGS9BP, PEPD, ANKRD27, SDHB, VEZT, FGD6, MAP3K6, CACUL1, BCORL1, ING4,
ZNF524, FIZ1, GID4, ATPAF2, ZFYVE21, XRCC3, GPR137, CDC50A, MACIR, GET4, MYH9, MRPS16, ZNF488, MICOS13, HSD11B1L, EHBP1, VPS26A, IQUB, NFATC2IP, CCNF, PSMC5, FTSJ3, PLD3, C19orf47, KLHL26,
CCDC146, EIF4A3, TMEM52, ADPGK, SKIC2, NELFE, CLDND2, BRWD1, STAT2, TBC1D10B, MYL11, ZSWIM9, LIG1, CACTIN, SELENOW, PISD, CAP1, ADAMTS10, MRTFA, DERL3, EEPD1, PNPLA8, PTBP1, AP2M1, WASF1,
CDC40, SOWAHC, SEPTIN10, GPR108, CDK4, SH2B3, DPF1, IKZF5, ACADSB, TOR1A, RAB11B, CAPNS1, HPS5, GTF2H1, GBF1, TTF2, MRPS28, KCTD15, CCDC9, TRAPPC3, TMEM59, LTN1, INVS, ERP44, YARS1,
S100PBP, DIMT1, CATSPERG, TARDBP, FAM86B2, ZBTB35, ATP9B, GGN, TMUB2, EGLN2, ZNF654, CUEDC2, CGGBP1, HTRA2, SF3B4, SLC12A5, ZNF599, TPRKB, NCDN, KIAA0319L, TMED7-TICAM2, TMED7, SYNGR4, SRP9, FGFR1,
YJU2B, IFRD2, MARCHF6, ZBTB37, HBP1, FOXN2, UPF2, PCIF1, TRIM21, PAK4, ERN1, ZNF500, MSRB1, SF3B5, NMT1, IBA57, DCAKD, CAPN15, PDK2, DDX49, COPE, SOCS5, OSER1, PRPSAP1, ZKSCAN5,
H2AZ2, ZNF565, ZNF146, SAMD4B, PHF5A, ISOC2, GTPBP3, GBA1, ACO2, EFEMP2, TMEM208, FBXL9P, OLIG2, THRAP3, DHDDS, SHKBP1, PNKD, ACADM, AAMP, TENT5C, ZDHHC14, ARID5A, TNFAIP8, SPSB3, CREBRF,
ILF3, CEP131, ABCB8, CNOT4, ZNF764, RPS6KA5, DGLUCY, MTMR14, PIAS3, NCAPH2, LMF2, MIMS2, COL1A1, PPP1R37, NHP2, CRELD2, ALG12, CNTRL, C5, SPATA24, FBXL13, CASC3, ARMC10, ZNF470, RPL27,
CIC, SLC39A11, SLC29A4, SH2D3C, EXOSC5, BCKDHA, RTN4, USP35, KCTD21, MDC1, RASSF2, TXNDC11, MATR3, MICU1, CCNG2, ATF4, STYX, HDDC2, KDM3A, DYNC2I2, ADCK5, DHX34, SCAPER, ZNRF3, CERS5,
SKA1, WFIKKN1, PPP5D1P, CALM3, PUF60, MAD2L1BP, GTPBP2, RELCH, PIGN, PDP2, MEGF8, MYORG, ZNF211, PABIR3, PABIR2, PXMP4, LRRC45, CENPX, MAP2K1, DESI2, OTUD7B, SMARCD2, NFKBIL1, ATP6V1G2, SENP8,
MYO9A, ABCA7, TRIM62, KPNB1, AK2, ZNF574, TUFT1, NUF2, MAP3K3, RSPH1, ZNF223, NUBP1, SIRT6, ANKRD24, CRY2, STK40, TSLIG3C, PRICKLE4, NABP1, FRS3, ZNF485, IP6K2, SMPD3, SDE2, TEAD2,
SRR, SMG6, DKKL1, ZNF143, SLC35A1, NTAQ1, LARP1, PRUNE1, MINDY1, VAMP4, PRCC, ZNF444, PLPBP, VRK1, TSGA10, C2orf15, EXOC6B, FAAP24, CEP89, UBR5, NUMBL, MAP2K4, USF3, GRPEL1, CENPW,
PCNT, C21orf58, PRSS35, HOMEZ, CDV3, SERTAD3, AP3S1, PYGO2, LOC101928120, RRS1, RPL15, NKIRAS1, TIPIN, ZNF277, POFUT2, DOCK4, FAM185A, PIGU, BZW2, ANKMY2, MFN2, OSBPL2, CCDC61, THAP1, ALDOA,
ZNF45, SFXN2, ARL3, INO80B, TOB2, LINS1, ASB7, ZMYM6, PDCL3, SYNJ1, DCAF1, DNM2, FDXR, AKIRIN2, ZFPL1, KIZ, CDCA5, USP37, CNOT9, RNASEH1, STMP1, POLR3D, HEXIM1, GABARAP, PDSS2,
EXOC7, GLCE, BROX, AIDA, SAR1A, INTS4, AHCYL1, EEF2KMT, ZNF567, CACNB4, SPATC1L, PLA2G15, MCM3, GSK3A, ZNF687, HOXC13, BTRC, SLC25A16, C10orf143, ABT1, GPANK1, CSNK2B, CCDC28A, ZNF451, ZNF771,
SP4, MFSD12, GOLGA5, ZBTB9, SCYL3, AP3M1, ADK, TM9SF4, CD82, DYNLL1, CENPA, AKTIP, TOMM40, WDR43, OVCA2, DIABLO, ASAH1, PEX19, HAPSTR1, ZNF71, SPRING1, RNFT2, ZNF766, RAB11A, MECR,
SPOP, SHPK, CTNS, APEH, SYDE2, FBXO48, APLF, FNIP1, DUSP7, GRK6, TDP1, EFCAB11, PEX11B, PODNL1, DCAF15, GCLC, CCDC77, PICALM, PPP4R3A, EFHC1, RFX2, NUB1, C2orf42, CDK5RAP3, FLAD1,
ATP8B2, RAF1, PRPF6, NOTCH2NLC, KMT2B, EFNB3, NR2C2, PKNOX1, PPP1R35, MEA1, KLHDC3, GNB2, ATXN3, SCAF8, ZNF584, UBC, WIPI1, HSPBP1, MTMR4, KIDINS220, CDKN3, RUVBL2, GYS1, GABBR1, COX20,
TPMT, KDM1B, ZNF841, DSTYK, TAF9, RAD17, PSMD9, HPD, AK6, PPIP5K2, GIN1, CIPC, ERAL1, YWHAG, CYRIB, UBIAD1, PRXL2B, DHTKD1, SRP68, LYSMD3, LRCH4, INPP5A, FBXO24, CTNNB1, NLK,
NDST2, CAND1, SYNCRIP, TBL3, ADRB2, TPD52L2, PSMA2, MRPL32, AXIN1, ZNF384, UBA52, PSMC4, DHX40, BIN3, MAP3K10, EIF1, BCL10, INKA2, DDX20, AJUBA, MRPS18B, SMPD1, LRIF1, DYNLT1, ATP8B3,
YKT6, SERTAD1, MPC2, DCAF6, CACYBP, MAGI3, YME1L1, L3MBTL2, HIF1AN, USF1, TCF7L2, TGFBR3, COMMD4, SLC24A1, INTS14, CAMTA1, ZNF558, GOLGA3, CDIPT, SEC14L1, NOL12, NUCKS1, NPC2, ISCA2, SIX2,
MFGE8, FAM117A, JUP, PGAP2, MXI1, CLEC16A, CDC23, KCNN3, SEC23A, DUSP28, ANKMY1, ETF1, GPATCH1, CYBC1, CDC25A, CHAF1B, HDAC11, STK11, FNDC11, VAMP3, PNRC1, MED20, BYSL, OSBPL1A, SNUPN,
JRKL, CCDC82, EIF1AX, OXSR1, TMEM245, STOML1, PML, TRAPPC6A, POLD1, BLOC1S3, OGA, TBPL1, HNRNPUL1, EIF4EBP2, DNM1L, H4C3, TUBA1C, MMUT, CENPQ, KHSRP, SYMPK, PPP1R21, FOXA3, HTT, CCNE1,
AKR1A1, NOL6, PSMC3, ZNF226, PTER, PSME1, EIF4EBP1, CANX, SLC35A4, APBB3, PMM1, MARCHF8, ZHX1-C8orf76, ZHX1, STK4, IGSF9, TCOF1, AATF, STIP1, CSNK1D, TRNAU1AP, PNPLA6, KAT6B, MGAT1, GTPBP1,
TM2D2, RMND1, DDI2, DCPH1, ADAM9, TOP3A, SMCR8, SRCAP, LOC730183, GTF2H4, ACSS2, PRRG2, NOSIP, USP31, ARHGAP19, SARNP, ORMDL2, PPP1R12B, RABEP2, KMT5A, MPC1, KPTN, ZNF207, SPSB2, METTL23,
JMJD6, NOTCH2, HSCB, CHEK2, DPYSL5, RRM2B, NCAPD2, MRPL51, H4C2, PRMT2, SACM1L, ZCCHC7, BCL3, WTAP, SOD2, XPC, LSM3, CXXC1, ACTL6A, ZSCAN20, CNOT6, XKR6, PHLPP1, PPP1R18, TRDMT1,
SLC5A6, FBXL12, ATRAID, WBP2, KMT5C, HS3ST3B1, GRAMD1A, TMEM18, SLC38A9, KLHDC10, RPL18A, UBL7, TRMT2A, RANBP1, PAN3, DPY19L3, CARS2, CNEP1R1, PITRM1, SRRT, ITPKC, COQ8B, LRRC3, TSEN34, MBOAT7,
MAP1S, BUB1B, ZNF7, RPA2, CTNNBIP1, SECISBP2L, CCM2, SESN2, SMIM8, COX7A2L, WDR81, CNIH3, LBR, TXNL4B, DHX38, TIMM44, ZFC3H1, TSC22D4, THAP2, TCF4, ZBTB3, UBQLN4, P4HB, LAMTOR2, H4C15,
H4C14, WDR62, THAP8, TBCB, POLR2I, ULBP1, RAD54L, HRH2, ABCC10, MRPL4, KDSR, TSHZ3, PPP4R3B, CREBL2, VIPAS39, AHSA1, DNAH2, RPL38, IREB2, VCF1, MTNAP1, ERICH1, DIAPH1, DHDH, CSNK2A1,
ATAD2, DACT3, ZNF160, LOC728392, RNGTT, TMEM53, SAMM50, ARMH1, RTF2, WRN, PURG, DNAJC5, FANCE, PTPN1, PCNX2, APH1A, UBE2B, PAF1, CDKL3, SLC35B1, SDHAF1, NUP133, KDM4B, EIF1B, CSTF2T,
CC2D1B, DNAAF8, ANKS3, GINS4, ZNF184, UBR7, GON7, PRKCSH, ODAD3, UVSSA, ELP6, SKP2, LMBRD2, ECH1, UBE2D3, RMDN3, POC5, MPV17L2, GM2A, NFKB2, ZNFX1, SMIM10L2A, NXT1, PROSER3, PHB1,
HSPB6, COX10, KIF15, KIAA1143, NEIL2, MAF1, CHD8, TMEM164, WDFY2, OLIG1, SPTLC1, ZNG1F, ZNG1E, ZNG1C, PSMA5, SLC8B1, JPT2, AP1S1, TMEM60, PHTF2, SPHK2, SGSM3, UTP6, ERGIC3, EPHA7
